# uroporphyrinogen III biosynthetic process

Organism: Aspergillus nidulans FGSC A4
Source: Gene Ontology annotations
Aspect: biological process
Evidence codes: IBA biological aspect of ancestor

The chemical reactions and pathways resulting in the formation of uroporphyrinogen III.

Genes annotated directly (1):
- ANIA_10455 (uroporphyrinogen-III synthase HEM4): involved in, IBA

Identifier: GO:0006780
Synonyms: uroporphyrinogen III anabolism; uroporphyrinogen III biosynthesis; uroporphyrinogen III formation; uroporphyrinogen III synthesis
Parent terms: is a porphyrin-containing compound biosynthetic process; is a carboxylic acid biosynthetic process; is a uroporphyrinogen III metabolic process
